CTD Gene-Disease Associations
Organism: Homo sapiens
Source: Harmonizome
Disease-gene interactions from manually curated literature

Fibrous Dysplasia of Bone: FOS, TRIM37
  An autosomal dominant disease that involves skin pigmentation, bone and hormonal problems along with premature puberty. It is caused by mutations in the GNAS1 gene. (Human Disease Ontology, DOID_1858)
ACTH-Secreting Pituitary Adenoma: BMP4, GNAS, AIP, USP8
  A functioning pituitary adenoma that characterized by excess cortisol a primary cause of Cushing's syndrome. (Human Disease Ontology, DOID_7004)
ADIPONECTIN, SERUM LEVEL OF, QUANTITATIVE TRAIT LOCUS 2: ADIPQTL2, ADIPOQ
Orofacial Cleft 11: BMP4
Cutis Laxa, Autosomal Recessive, Type IIB: PYCR1
Spondyloepimetaphyseal Dysplasia, Matrilin-3 Related: MATN3
Hypogammaglobulinemia and Isolated growth hormone deficiency, X-linked: BTK
Ectodermal Dysplasia 3, Anhidrotic: EDAR, EDARADD
Gallbladder Disease 4: ABCG8
Spastic paraplegia 13, autosomal dominant: HSPD1
Carboxypeptidase N Deficiency: CPN1
Split-Hand/Foot Malformation 5: SHFM5
Brown-Vialetto-Van Laere syndrome: SLC52A3
  OMIM mapping confirmed by DO. [SN]. (Human Disease Ontology, DOID_0050694)
Thrombocytopenia 1: WAS
Gastrointestinal Stromal Tumors: DMD, PDGFRA, KIT
NIGHT BLINDNESS, CONGENITAL STATIONARY, TYPE 2B: CABP4
Joubert Syndrome 8: ARL13B
URIC ACID CONCENTRATION, SERUM, QUANTITATIVE TRAIT LOCUS 4: SLC17A3
MUSCULAR DYSTROPHY-DYSTROGLYCANOPATHY (CONGENITAL WITHOUT MENTAL RETARDATION), TYPE B, 4: FKTN
Lamellar ichthyosis, type 3: CYP4F22
Febrile Convulsions, Familial, 6: FEB6
Deafness, Autosomal Recessive 66: DCDC2
Factor X Deficiency: F10
Anterior segment mesenchymal dysgenesis: FOXE3, PITX3
Medullary Cystic Kidney Disease 2: UMOD
Diabetes Mellitus, Insulin-Dependent, 13: IDDM13
Hearing Loss, Sudden: MTHFR, IL6, TNF, IFNG, ABCB1, LEP
Cataract, Autosomal Recessive Congenital 3: FOXE3
Bronchiectasis With Or Without Elevated Sweat Chloride 2: SCNN1A
Mental Retardation, X-Linked, with Epilepsy: ATP6AP2
